Organism: Mus musculus
Source: MSigDB 2026.2.Mm, Mammalian Phenotype Ontology

Members (7):
- Ercc6 (excision repair cross-complementing rodent repair deficiency, complementation group 6)
- Ercc8 (excision repaiross-complementing rodent repair deficiency, complementation group 8)
- L1cam (L1 cell adhesion molecule)
- Optn (optineurin)
- Pogz (pogo transposable element with ZNF domain)
- Scd1 (stearoyl-Coenzyme A desaturase 1)
- Shank3 (SH3 and multiple ankyrin repeat domains 3)

Gene list: MP_ABNORMAL_BEHAVIORAL_RESPONSE_TO_LIGHT
unexpected change in the activity of an organism (in terms of movement, outward responses) as a result of a light stimulus, electromagnetic radiation of wavelengths classified as infrared, visible or ultraviolet light
Exact source: MP:0011275
